Organism: Gallus gallus
Source: Gene Ontology annotations
Aspect: biological process
Evidence codes: IEA electronic annotation; TAS traceable author statement

Genes annotated directly (3):
- SIRT2 (sirtuin 2): involved in, IEA
- HDAC4 (histone deacetylase 4): involved in, TAS PMID:12711221
- TWIST1 (twist family bHLH transcription factor 1): involved in, IEA

Further genes annotated to more specific terms (2):
- FGF3 (fibroblast growth factor 3)
- FGF8 (fibroblast growth factor 8)

GO term: negative regulation of striated muscle tissue development
Any process that stops, prevents, or reduces the frequency, rate or extent of striated muscle development.
Identifier: GO:0045843
Synonyms: down regulation of striated muscle development; down-regulation of striated muscle development; downregulation of striated muscle development
Parent terms: is a regulation of striated muscle tissue development; is a negative regulation of muscle organ development; is a negative regulation of muscle tissue development
Regulates: negatively regulates striated muscle tissue development
Child terms with annotated genes: negative regulation of cardiac muscle tissue development (2)
